Organism: Mus musculus
Source: Gene Ontology annotations
Aspect: biological process
Evidence codes: IMP mutant phenotype

Genes annotated directly (4):
- Wnt7b (WNT family member 7B): acts upstream of or within, IMP PMID:19060336
- Fras1 (Fraser extracellular matrix complex subunit 1): acts upstream of or within, IMP PMID:23469164
- Fgf10 (fibroblast growth factor 10): acts upstream of or within, IMP PMID:11062007
- Ctnnb1 (catenin beta 1): acts upstream of or within, IMP PMID:19060336

Further genes annotated to more specific terms (22):
Agtr2, Calb1, Fmn1, Foxj1, Gdnf, Grem1, Hes1, Hes5, Kif26b, Lgr4, Lhx1, Pax2, Pax8, Pkd1, Pkd2, Sall1, Six2, Smo, Sox8, Sox9, Wnt4, Wt1

GO term: metanephros morphogenesis
The process in which the anatomical structures of the metanephros are generated and organized.
Identifier: GO:0003338
Parent terms: is a kidney morphogenesis; part of metanephros development
Child terms with annotated genes: metanephric part of ureteric bud development (4); regulation of metanephros size (2); metanephric nephron morphogenesis (19)
